Transcription factor: GLIS1 (GLIS family zinc finger 1)
Species: Homo sapiens
Database: ChEA3, ARCHS4 co-expression library
Content: the 300 genes whose expression follows the factor's most closely across public RNA-seq samples

Co-expressed genes (300):
LOXL1 TWIST2 COL1A1 TRAM2 COL6A1 PLOD1 MXRA8 MMP2 COL6A2 LCE3B MRC2 COL5A1 WNT5B LOXL2 VASN MUSK MRGPRF SYDE1 NPAS2 EHD2 FKBP10 PDGFRB PCOLCE SHC1 EFEMP2
FBN1 FSTL1 EVC RCN3 COL6A3 CAVIN1 ADGRA2 ITGA11 SERPINH1 FRMD6 FN1 CKAP4 IGFBP4 P3H3 CD248 PXDN TIMP2 COL1A2 KIRREL1 SPARC GREM1 CLMP CCDC82 DDR2 EMILIN1
FBLN2 CREB3L1 LAMC1 FOXC2 RAB11FIP5 PARVA LAMB2 CAV1 LOX KANK2 SH3PXD2A CDH11 CALU LTBP2 VEGFC PTK7 TWIST1 THBS2 GPX8 TAGLN WNT5A MXRA7 COL16A1 SCARF2 GAS6
MICAL2 CROCCP4 BMP1 CALD1 EXT1 NID2 COL12A1 FBLN5 NFATC4 PRRX1 CRIM1 TGFB1I1 ANTXR1 LGALS1 ADAMTSL1 COL5A2 THY1 BGN SSC5D TGFBI FKBP9 PHLDA3 HEG1 DKK3 STC2
MYOF SNAI2 CD151 ADAMTS2 ARHGEF17 ITGA10 FHL2 MMP14 CCDC80 FOXD1 MYL9 PDLIM7 P3H1 IGFBP7 LAMB1 ZNF469 AFAP1 FAM114A1 NDST1 TPM4 ACTN1 ITGB5 GPC1 NKX1-1 ITGBL1
LTBP1 MARVELD1 GPR176 ALDH1L2 GNG12 PTPN14 ARSJ BEND6 COL4A2 SLC12A4 CDH13 NID1 MYLK ECM1 SH3BP4 COL8A1 AMOTL2 ITGB1 OR8H2 SEPTIN11 P4HA2 MYO1C LRP1 CCN1 MFGE8
PRRX2 TEAD1 LRRC15 TRIM55 TPM2 CCBE1 SORBS3 PAMR1 SPATA19 NIBAN2 TMEM119 CHPF2 CLIC4 HDLBP PXDC1 ABL1 NBL1 FLNA SIX1 RECK ADAM33 ADAMTS12 NNMT NGF NRP1
LPAR1 SRPX OLFML2A CEMIP MEDAG MYH9 B3GNT9 KDELR3 SLIT3 NT5E TSPAN4 CTSK SORCS3 THBS1 NUMBL CCN4 FERMT2 AEBP1 OSMR TRIO MKX TWSG1 FZD2 AHRR TUBB6
RPS6KA2 NTN4 PALLD LAMA4 BDKRB2 ITGA5 GLMP CHST3 ANGPTL2 GLIS2 ATOH8 ALPK2 DLC1 NFIX TRIP6 STARD13 OR8H3 COL8A2 NFIC BNC2 CYBRD1 CHPF RHOC GALNT2 SDF4
CDC42EP1 GFPT2 LTBP3 TSPAN9 BCAR1 SKI SLC39A7 MXRA5 SLC29A4P2 RRBP1 CTHRC1 CSRP1 TBX3 HTRA3 TMEM184B QSOX1 B4GALT2 CTIF RRAS FGF5 TBX18 ADAMTS1 TRNP1 TMEM214 MEGF6
JCAD GPSM1 TNS3 PHLDB1 ZCCHC24 LARP6 SH3GL1 ZC3H7B TNC LZTS2 MPZL1 SMTN ABI3BP IRS1 LAYN MAP4 MTCL1 COL13A1 ADAM9 CD81 GALNT10 RGS3 S100A6 SEC61A1 EVA1B
CNOT12 PDGFC DSEL PCDHGB5 CERCAM RAI14 FBLN1 CYTH3 ATP8B2 ZBTB47 GLT8D2 ANKRD52 VIM C1R COPZ2 FMOD TEX28 LRRC32 MYH15 BOK LRRC17 LIMA1 CRTAP ZBTB4 ARHGAP23
